# MAPKAPK3 (MAPK activated protein kinase 3)

Organism: Homo sapiens
Source: KEA3, ARCHS4.coexp library
Content: genes co-expressed with the kinase across public RNA-seq samples

Co-expressed genes (300):
GMIP, PPP1R18, RPS6KA4, SIRPB1, ZYX, PKN1, LAT2, TLN1, GYPC, ARPC1B, FES, CCR1, NADK, VASP, THEMIS2, FLI1, CD300LB, USF2, PNPLA6, RGS14, EVI2B, LYN, ADCY7, DOK3, ARHGAP30,
RELT, TSPO, HCK, KLF16, FPR1, SIGLEC5, CNPY3, PSMB10, NBEAL2, LILRA1, PRKCD, STAT5A, CD68, EMILIN2, JAML, RASGRP4, SIGLEC14, NCF2, PLCB2, INPP5D, ARPC4, GRK6, CXCR2, CTDNEP1, ADGRE3,
CSF3R, CD37, CLEC12A, MAN2B1, IL17RA, PPM1M, DIAPH1, STAT6, ZBTB7B, OSCAR, TRABD, RGS19, FCN1, WIPF1, SHKBP1, FMNL1, CAPZB, RAC2, OGDH, SLC6A6, GLIPR2, ICAM3, ITGAX, RXRA, APBB1IP,
MFN2, SPN, LRCH4, NCF4, CYBB, OGFR, TBXAS1, RHOG, CXCR1, DOCK2, SZRD1, GYS1, MCL1, TPM3, GRN, SUN2, HSH2D, TAGLN2, COTL1, ARHGAP9, MSN, NCF1, LIMD2, DOK1, ARHGAP27,
SECTM1, LCP2, EFHD2, LFNG, P2RX1, ARAP1, TLR8, FLOT2, DNASE1L1, SBNO2, XPO6, TYROBP, CSNK1G2, GPSM3, TGFB1, TNFSF13, RAB5C, ADGRE5, EML3, MGAT1, CAT, CTDSP1, PARVG, RPS6KA1, WAS,
KLF13, ARHGAP4, S1PR4, CORO1A, NFE2, FRAT2, PBX2, STK10, PLBD1, WDR1, AP5B1, CEACAM3, C5AR1, GNAI2, STK40, ITGAM, RALY, SASH3, NLRC4, BTK, RNF166, FUT7, UNC13D, TBC1D10C, ADGRG3,
HLA-C, RAB35, ARHGEF1, HLA-B, CCND3, MPEG1, RAB44, MOB3A, STXBP2, FGR, LAPTM5, SIRPB2, ZDHHC18, MYD88, CYBA, GRK2, CHST11, HLA-E, LILRB3, ITGB2, DPEP2, FRAT1, RAPGEF1, LYZ, MYO1F,
YBX3, CD4, IRF5, NR1H2, TCIRG1, SELL, TMEM164, IL6R, ESRRA, TNFRSF10C, TYK2, CPPED1, WDTC1, ATG16L2, LILRB2, KCNAB2, STING1, PSAP, IMPDH1, LRRC25, CTDP1, RCSD1, LYL1, MBOAT7, TKT,
CTSS, FERMT3, MSRB1, NFAM1, PFN1, PTAFR, TSPAN32, AKNA, LGALS9, SIPA1, CDC37, FXYD5, HK3, SH3BP5L, RASGRP2, ISY1-RAB43, GNB2, CSK, CEBPB, ADAM8, NCF1C, OAZ1, CYTH4, FAM78A, P2RY13,
ALOX5, RIN3, LCP1, NRROS, LILRA3, MAPKAPK2, DNM2, NOP53, MYO9B, CFP, FURIN, NCF1B, PIK3CD, PTPN6, SMAP2, PXN, MYO1G, STX10, PLEKHO2, TNFRSF1B, SH3BP1, FLII, PYGL, RASAL3, SIGLEC9,
DOCK8, CD300LF, LSP1, SYK, ARRB2, RAVER1, TYMP, HLA-A, CCDC88B, TWF2, TNFRSF1A, UNC93B1, RARA, DYSF, ZNF865, ANXA11, AIF1, APOBR, TALDO1, SERPINB1, DCAF15, ABTB1, R3HDM4, SPI1, PPM1F,
PILRA, ELF4, PPP6R1, FHOD1, PRSS57, MAP3K3, PRAM1, SLC16A3, EHBP1L1, MNDA, GNA15, FGD3, LILRA2, STAT5B, MMP25, PRKACA, ARHGEF2, CD53, MFNG, HCLS1, MACROH2A1, MAP3K11, ARHGAP45, CAPG, CSF2RB
